regulation of histone methylation (GO:0031060)
Drosophila melanogaster, FlyEnrichr library GO Biological Process 2018

Set type: genes annotated to a Gene Ontology biological process

Genes (26):
CG15073 CG8388 E(var)3-9 CG4707 LKRSDH esc rgr CG1603 CG6254 CG30020 Su(z)2 Ctr9 Yeti CG4282 CG9932 pzg kmg HDAC1 CG9899 Su(var)205 CG10366 Jarid2 E(z) sov CG12219
CG7368
